Disease: Abnormality of pulmonary valve
Species: Homo sapiens
Database: DisGeNET, all sources
UMLS: C3164374
Class: Finding

Score 0.1 to 0.3 (40):
- ARVCF (ARVCF delta catenin family member)
- BRAF (B-Raf proto-oncogene, serine/threonine kinase)
- CLCN7 (Cl-/H+ antiporter 7)
- COMT (catechol-O-methyltransferase)
- GP1BB (glycoprotein Ib platelet subunit beta)
- RBPJ (recombination signal binding protein for immunoglobulin kappa J region)
- KRAS (KRas proto-oncogene, GTPase)
- NOTCH1 (notch receptor 1)
- NRAS (NRAS proto-oncogene, GTPase)
- ROR2 (ROR family WNT receptor 2)
- PTPN11 (protein tyrosine phosphatase non-receptor type 11)
- RAF1 (Raf-1 proto-oncogene, serine/threonine kinase)
- RASA2 (RAS p21 protein activator 2)
- RIT1 (Ras like without CAAX 1)
- RRAS (RAS related)
- RREB1 (ras responsive element binding protein 1)
- SALL1 (spalt like transcription factor 1)
- SOS1 (SOS Ras/Rac guanine nucleotide exchange factor 1)
- SOS2 (SOS Ras/Rho guanine nucleotide exchange factor 2)
- TBX1 (T-box transcription factor 1)
- HIRA (histone cell cycle regulator)
- UFD1 (ubiquitin recognition factor in ER associated degradation 1)
- LZTR1 (leucine zipper like post translational regulator 1)
- TNFSF11 (TNF superfamily member 11)
- SEC24C (SEC24 homolog C, COPII component)
- TCIRG1 (T cell immune regulator 1, ATPase H+ transporting V0 subunit a3)
- MRAS (muscle RAS oncogene homolog)
- KAT6B (lysine acetyltransferase 6B)
- SNX10 (sorting nexin 10)
- DACT1 (dishevelled binding antagonist of beta catenin 1)
- DLL4 (delta like canonical Notch ligand 4)
- TMEM70 (transmembrane protein 70)
- ARHGAP31 (Rho GTPase activating protein 31)
- DOCK6 (dedicator of cytokinesis 6)
- NXN (nucleoredoxin)
- RNF135 (ring finger protein 135)
- A2ML1 (alpha-2-macroglobulin like 1)
- JMJD1C (jumonji domain containing 1C)
- EOGT (EGF domain specific O-linked N-acetylglucosamine transferase)
- KIF7 (kinesin family member 7)
